Relations of Homo sapiens ZBED4 in curated interaction databases, through Pathway Commons

ZBED4 interacts with AARSD1 (IntAct) [PMID 25036637]; ABT1 (BioGRID) [PMID 33961781]; CALM1 (BioGRID) [PMID 33961781]; CALM2 (BioGRID) [PMID 33961781]; CALM3 (BioGRID) [PMID 33961781]; CBX1 (IntAct) [PMID 21888893]; CD6 (BioGRID) [PMID 33961781]; CIC (BioGRID) [PMID 29844126]; COIL (BioGRID) [PMID 34079125]; CUL3 (BioGRID) [PMID 35563538]; DHX9 (IntAct/BioGRID) [PMID 30021884]; DISC1 (IntAct) [PMID 31413325]; E2F3 (IntAct) [PMID 22157815]; FAXC (BioGRID) [PMID 33961781]; FBLN5 (BioGRID) [PMID 33961781]; H4C1 (BioGRID) [PMID 30804502]; H4C11 (BioGRID) [PMID 30804502]; H4C12 (BioGRID) [PMID 30804502]; H4C13 (BioGRID) [PMID 30804502]; H4C14 (BioGRID) [PMID 30804502]; H4C15 (BioGRID) [PMID 30804502]; H4C16 (BioGRID) [PMID 30804502]; H4C2 (BioGRID) [PMID 30804502]; H4C3 (BioGRID) [PMID 30804502]; H4C4 (BioGRID) [PMID 30804502].
ZBED4 interacts with H4C5 (BioGRID) [PMID 30804502]; H4C6 (BioGRID) [PMID 30804502]; H4C8 (BioGRID) [PMID 30804502]; H4C9 (BioGRID) [PMID 30804502]; HSP90AA1 (IntAct/BioGRID) [PMID 22939624, 25036637]; HSP90AB1 (IntAct) [PMID 22939624]; LDLRAD1 (BioGRID) [PMID 33961781]; MEOX2 (IntAct/BioGRID) [PMID 25416956]; MLF1 (IntAct) [PMID 25036637]; NOTCH1 (IntAct/BioGRID) [PMID 23022380]; NUDCD3 (IntAct) [PMID 25036637]; PTGES3L-AARSD1 (IntAct) [PMID 25036637]; PTX3 (BioGRID) [PMID 33961781]; RNF123 (BioGRID) [PMID 29676528]; S100A2 (BioGRID) [PMID 33961781]; TIPARP (BioGRID) [PMID 35439318]; TNIP2 (BioGRID) [PMID 27609421]; TOP3B (BioGRID) [PMID 35748872]; TP53 (BioGRID) [PMID 32807901]; VIRMA (BioGRID) [PMID 29507755].